Organism: Sus scrofa
Source: Gene Ontology annotations
Aspect: cellular component
Evidence codes: IEA electronic annotation

Genes annotated directly (2):
- SCRIB (scribble planar cell polarity protein): part of, IEA
- CTNNB1 (catenin beta 1): part of, IEA

GO term: Scrib-APC-beta-catenin complex
A protein complex that contains the Scribble protein (a cell polarity determinant), the tumor suppressor protein adenomatous polyposis coli (APC), and beta-catenin; may be involved in the control of cell proliferation.
Identifier: GO:0034750
Parent terms: is a protein-containing complex; part of cytoplasm
